Organism: Mus musculus
Source: Mouse Genome Informatics, Mammalian Phenotype annotations of single-gene genotypes
Further genes annotated only to more specific terms: 422

Genes whose perturbation gives this phenotype (1):
- Ahr (aryl-hydrocarbon receptor): Ahr<tm1Bra>/Ahr<tm1Bra> PMID:10973493

Phenotype: abnormal eye vasculature morphology
any anomaly of the structure or arrangement of blood vessels supplying the eye
Identifier: MP:0031346
Synonyms: abnormal eye blood vessel morphology; abnormal ocular blood vessel morphology; abnormal ocular vasculature morphology
Parent terms: is a abnormal blood vessel morphology; is a abnormal eye morphology
Child terms with annotated genes: abnormal retina vasculature morphology (397); abnormal conjunctival vasculature morphology (1); abnormal choroid vasculature morphology (29); abnormal hyaloid artery morphology (7)
